Organism: Rattus norvegicus
Source: PathWhiz, Enrichment Map gene sets
Note: members projected from human orthologs

Genes (27):
Chrna4, Oprm1, Atp1b1, Drd1, Adra1a, Grin1, Atp1a3, Atp1b2, Atp1a4, Scn1b, Cacna2d2, Grin2a, Scn10a, Kcnd2, Cacnb1, Pcsk2, Atp1a1, Pomc, Fxyd2, Cacna1a, Slc6a2, Htr1a, Atp1b3, Chrnb2, Slc6a4,
Slc6a3, Atp1a2

Pathway: Dihydromorphine Action Pathway
Identifier: PW000666
